Pathway: superpathway of chorismate metabolism
Species: Saccharomyces cerevisiae
Database: YeastCyc, ConsensusPathDB

Genes (9):
ARO2, CAT5, COQ6, ARO4, COQ2, ARO1, COQ5, ARO3, COQ3
